PMC6547541-13059 2019 1713 MOESM2 ESM.xlsx-Betw DN-Unnamed 44
Homo sapiens, Enrichr library Rummagene signatures

Study: PMC6547541
Set type: gene sets mined from supplementary tables of open-access papers
Resource: https://rummagene.com/

Labelled down (127):
- BUD23 (BUD23 rRNA methyltransferase and ribosome maturation factor)
- FEV (FEV transcription factor, ETS family member)
- FZD2 (frizzled class receptor 2)
- GRB2 (growth factor receptor bound protein 2)
- GRIN2A (glutamate ionotropic receptor NMDA type subunit 2A)
- HAP1 (huntingtin associated protein 1)
- HCFC1 (host cell factor C1)
- HEXIM1 (HEXIM P-TEFb complex subunit 1)
- HMG20B (high mobility group 20B)
- IFITM1 (interferon induced transmembrane protein 1)
- IFITM3 (interferon induced transmembrane protein 3)
- IGF2 (insulin like growth factor 2)
- INSM1 (INSM transcriptional repressor 1)
- IRAK1 (interleukin 1 receptor associated kinase 1)
- IRF5 (interferon regulatory factor 5)
- JUN (Jun proto-oncogene, AP-1 transcription factor subunit)
- KCNH1 (potassium voltage-gated channel subfamily H member 1)
- KHSRP (KH-type splicing regulatory protein)
- LDHA (lactate dehydrogenase A)
- LEPR (leptin receptor)
- LMO4 (LIM domain only 4)
- LSM14A (LSM14A mRNA processing body assembly factor)
- MAP3K5 (mitogen-activated protein kinase kinase kinase 5)
- MECP2 (methyl-CpG binding protein 2)
- MED1 (mediator complex subunit 1)
- MED12 (mediator complex subunit 12)
- MKNK2 (MAPK interacting serine/threonine kinase 2)
- MNT (MAX network transcriptional repressor)
- MPZL1 (myelin protein zero like 1)
- MRTFA (myocardin related transcription factor A)
- MUC1 (mucin 1, cell surface associated)
- MYBBP1A (MYB binding protein 1a)
- MYD88 (MYD88 innate immune signal transduction adaptor)
- MYO1C (myosin IC)
- NEUROD1 (neuronal differentiation 1)
- NFE2L2 (NFE2 like bZIP transcription factor 2)
- NFKB2 (nuclear factor kappa B subunit 2)
- NFKBIB (NFKB inhibitor beta)
- NFKBIL1 (NFKB inhibitor like 1)
- NFYC (nuclear transcription factor Y subunit gamma)
- NME1-NME2 (NME1-NME2 readthrough)
- NME2 (NME/NM23 nucleoside diphosphate kinase 2)
- NME2P1 (NME2 pseudogene 1)
- NR1H4 (nuclear receptor subfamily 1 group H member 4)
- OLFM1 (olfactomedin 1)
- OVOL1 (ovo like transcriptional repressor 1)
- PAWR (pro-apoptotic WT1 regulator)
- PIH1D1 (PIH1 domain containing 1)
- PIM1 (Pim-1 proto-oncogene, serine/threonine kinase)
- PINK1 (PTEN induced kinase 1)
- PIWIL2 (piwi like RNA-mediated gene silencing 2)
- PLA2G10 (phospholipase A2 group X)
- PLCB4 (phospholipase C beta 4)
- PNMA2 (PNMA family member 2)
- POLR2A (RNA polymerase II subunit A)
- POLR2H (RNA polymerase II, I and III subunit H)
- PPM1G (protein phosphatase, Mg2+/Mn2+ dependent 1G)
- PRDM16 (PR/SET domain 16)
- PRKAR1A (protein kinase cAMP-dependent type I regulatory subunit alpha)
- PROSER1 (proline and serine rich 1)
- PRRX1 (paired related homeobox 1)
- PSMB10 (proteasome 20S subunit beta 10)
- PSMD2 (proteasome 26S subunit ubiquitin receptor, non-ATPase 2)
- PSMD7 (proteasome 26S subunit, non-ATPase 7)
- PTPN22 (protein tyrosine phosphatase non-receptor type 22)
- RAB11B (RAB11B, member RAS oncogene family)
- RAB27A (RAB27A, member RAS oncogene family)
- RALA (RAS like proto-oncogene A)
- RASD1 (ras related dexamethasone induced 1)
- RELA (RELA proto-oncogene, NF-kB subunit)
- RNF40 (ring finger protein 40)
- RTF1 (RTF1 homolog, Paf1/RNA polymerase II complex component)
- RUNX1 (RUNX family transcription factor 1)
- RUVBL2 (RuvB like AAA ATPase 2)
- SAP18 (Sin3A associated protein 18)
- SAV1 (salvador family WW domain containing protein 1)
- SETD7 (SET domain containing 7, histone lysine methyltransferase)
- SFPQ (splicing factor proline and glutamine rich)
- SHROOM3 (shroom family member 3)
- SIGMAR1 (sigma receptor chaperone 1)
- SIRT7 (sirtuin 7)
- SKP1 (S-phase kinase associated protein 1)
- SLC16A9 (solute carrier family 16 member 9)
- SLC9A1 (solute carrier family 9 member A1)
- SMAD1 (SMAD family member 1)
- SMARCD1 (SWI/SNF related BAF chromatin remodeling complex subunit D1)
- SMO (smoothened, frizzled class receptor)
- SNCA (synuclein alpha)
- SNRPN (small nuclear ribonucleoprotein polypeptide N)
- SNURF (SNRPN upstream open reading frame)
- SNX6 (sorting nexin 6)
- SREBF2 (sterol regulatory element binding transcription factor 2)
- SRPK1 (SRSF protein kinase 1)
- SUPT4H1 (SPT4 homolog, DSIF elongation factor subunit)
- SYNPO (synaptopodin)
- TADA3 (transcriptional adaptor 3)
- TAF11 (TATA-box binding protein associated factor 11)
- TAF6 (TATA-box binding protein associated factor 6)
- TANK (TRAF family member associated NFKB activator)
- TBL1X (transducin beta like 1 X-linked)
- TBL1Y (transducin beta like 1 Y-linked)
- TCF3 (transcription factor 3)
- TCIRG1 (T cell immune regulator 1, ATPase H+ transporting V0 subunit a3)
- TGIF1 (TGFB induced factor homeobox 1)
- TGIF2 (TGFB induced factor homeobox 2)
- TICAM1 (TIR domain containing adaptor molecule 1)
- TRADD (TNFRSF1A associated via death domain)
- TRIM25 (tripartite motif containing 25)
- TRIM26 (tripartite motif containing 26)
- TRIM32 (tripartite motif containing 32)
- TRIM38 (tripartite motif containing 38)
- TRPV4 (transient receptor potential cation channel subfamily V member 4)
- TTYH3 (tweety family member 3)
- TUBB4A (tubulin beta 4A class IVa)
- TXNL1 (thioredoxin like 1)
- USP11 (ubiquitin specific peptidase 11)
- USP16 (ubiquitin specific peptidase 16)
- VPS72 (vacuolar protein sorting 72 homolog)
- WDR5 (WD repeat domain 5)
- WWC1 (WW and C2 domain containing 1)
- XRCC6 (X-ray repair cross complementing 6)
- YWHAQ (tyrosine 3-monooxygenase/tryptophan 5-monooxygenase activation protein theta)
- ZBTB7A (zinc finger and BTB domain containing 7A)
- ZC3H12A (zinc finger CCCH-type containing 12A)
- ZNF219 (zinc finger protein 219)
- ZNF593 (zinc finger protein 593)
- ZNF667 (zinc finger protein 667)
